# regulation of response to external stimulus (GO:0032101)

Organism: Caenorhabditis elegans
Source: WormEnrichr library Coexpression Predicted GO Biological Process 2018
Set type: genes predicted for the term from their co-expression with genes already linked to it

Genes (200):
abts-3, acr-12, acr-2, acy-1, acy-2, aex-3, aex-6, amt-3, ast-1, avr-14, B0198.3, bbs-8, bug-1, cab-1, cal-4, capa-1, cat-1, ccb-1, cdk-14, cdka-1, cdkl-1, ceh-24, ceh-31, cha-1, che-11,
che-12, che-2, cho-1, cka-2, ckk-1, ckr-2, cle-1, clip-1, cmk-1, cpna-5, cwp-5, daf-37, daf-38, daf-5, daf-7, dgk-1, dop-1, dop-2, dop-3, dop-5, dyn-1, eat-4, egl-2, egl-21, egl-36,
egl-47, exc-7, F09G8.5, F10E7.9, F21D12.3, F26E4.3, F43C9.2, F54C9.7, flp-1, flp-12, flp-18, flp-9, frm-3, gar-1, gar-2, gbb-1, gbb-2, gcy-18, gcy-32, gcy-8, glc-3, glr-1, glr-5, gnrr-4, gpa-14,
gpa-3, gpa-7, gpcp-1, gsa-1, ida-1, ift-139, inpp-1, irk-1, jnk-1, kcnl-2, kin-1, kin-2, kin-29, kvs-1, lad-2, lgc-38, lgc-39, lgc-4, lgc-41, lgc-46, lgc-56, lgc-57, lgc-58, lim-4, lite-1,
lron-14, M03C11.1, madd-4, mapk-15, marc-5, mcp-1, mec-1, mec-10, mec-17, mec-18, mec-2, mec-3, mec-4, mec-7, mec-9, mgl-3, nca-2, ncx-4, nlp-1, nlp-14, nmr-1, npr-16, npr-18, npr-27, npr-28,
npr-3, odr-2, osm-12, osm-5, pag-3, pde-1, pde-3, pde-4, pdfr-1, plc-1, ptb-1, ptl-1, ptp-3, qui-1, rab-3, rab-37, rbf-1, rga-6, rgs-1, rgs-3, rimb-1, sad-1, sbt-1, scd-2, ser-2,
ser-7, slo-1, slo-2, snet-1, sng-1, snn-1, snt-1, snt-3, snt-4, snt-7, sol-1, syd-1, tag-180, tax-6, tbc-16, tbc-18, tbc-8, tig-2, tom-1, tpa-1, trk-1, trp-1, trp-2, twk-17, twk-43,
tyra-2, tyra-3, ubc-17, unc-10, unc-103, unc-104, unc-13, unc-14, unc-17, unc-18, unc-2, unc-25, unc-30, unc-36, unc-4, unc-41, unc-43, unc-47, unc-58, unc-7, unc-77, unc-79, unc-80, unc-86, unc-9
